kaiABC iModulon
Synechococcus elongatus PCC 7942, iModulonDB, dataset elprecise300

Category: functional
Method: independent component analysis of an RNA expression compendium
Expression variance explained: 0.53%

Member genes:
- Synpcc7942_0095
- Synpcc7942_0834
- Synpcc7942_1216
- Synpcc7942_1217
- Synpcc7942_1218
- Synpcc7942_1784
- Synpcc7942_2185
- Synpcc7942_2599
